# metoclopramide

Organism: Mus musculus
Source: DrugCentral

Targets (4):
- Drd2 (dopamine receptor D2): antagonist; pKi 7.54; gpcr
- Htr3a (5-hydroxytryptamine (serotonin) receptor 3A): pKi 6.7; ion channel
- Htr3b (5-hydroxytryptamine (serotonin) receptor 3B): pKi 6.7; ion channel
- Htr4 (5 hydroxytryptamine (serotonin) receptor 4): agonist; pKi 6; gpcr
